# dead eggs laid

Organism: Caenorhabditis elegans
Source: WormBase phenotype annotations

Animals lay eggs that are inviable.

Genes whose perturbation gives this phenotype (95):
- act-1 (Actin-1): (RNAi) WBPaper00026635
- act-2 (Actin-2): (RNAi) WBPaper00026635
- act-3 (Actin-3): (RNAi) WBPaper00026635
- act-5 (Actin): (RNAi) WBPaper00026635
- ajm-1 (Apical junction molecule;Apical junction molecule ajm-1): (RNAi) WBPaper00036019
- anr-42 (ncRNA): (RNAi) WBPaper00026635
- atg-7 (Ubiquitin-like modifier-activating enzyme ATG7): (allele) WBPaper00038332
- byn-1 (Cell adhesion protein byn-1): (RNAi) WBPaper00036019
- C33D12.17 (ncRNA): (allele) WB:WBVar00249293
- cdc-25.2 (M-phase inducer phosphatase;M-phase inducer phosphatase cdc-25.2): (RNAi) WBPaper00036019
- ceh-31 (Homeobox protein ceh-31): (allele) WB:WBVar00249293
- chaf-2 (CAF1B/HIR1 beta-propeller domain-containing protein): (RNAi) WBPaper00026635
- cmtr-1 (Cap-specific mRNA (nucleoside-2'-O-)-methyltransferase 1): (RNAi) WBPaper00036019
- cpar-1 (Histone H3-like centromeric protein cpar-1): (RNAi) WBPaper00036019
- cpf-2 (RRM domain-containing protein): (RNAi) WBPaper00036019
- cpsf-4 (Cleavage and polyadenylation specificity factor subunit 4): (RNAi) WBPaper00036019
- cul-2 (Cullin-2): (RNAi) WBPaper00036019
- cyc-2.1 (Cytochrome c 2.1): (RNAi) WBPaper00036019
- daf-16 (Forkhead box protein O): (allele) WBPaper00002914
- ddx-23 (putative ATP-dependent RNA helicase DDX23): (RNAi) WBPaper00036019
- deb-1 (Vinculin): (RNAi) WBPaper00056700
- dhc-1 (Dynein heavy chain, cytoplasmic): (allele) WB:WBVar00088124
- dut-1 (dUTP diphosphatase): (RNAi) WBPaper00036019
- dyci-1 (WD_REPEATS_REGION domain-containing protein): (RNAi) WBPaper00036019
- egl-19 (Voltage-dependent L-type calcium channel subunit alpha): (allele) WB:WBVar00090446
- egl-30 (Guanine nucleotide-binding protein subunit alpha): (allele) WBPaper00038332
- elac-2 (Zinc phosphodiesterase ELAC protein 2 homolog;ribonuclease Z): (RNAi) WBPaper00036019
- elb-1 (Ubiquitin-like domain-containing protein): (RNAi) WBPaper00026616
- elc-1 (Elongin-C): (RNAi) WBPaper00026616
- exos-4.1 (Putative exosome complex component RRP41): (RNAi) WBPaper00036019
- exos-9 (Exosome complex component RRP45): (RNAi) WBPaper00036019
- F27C1.3 (Dauer Up-Regulated): (RNAi) WBPaper00036019
- F30A10.9 (PIN domain-containing protein): (RNAi) WBPaper00036019
- F54C9.9 (Protein KRI1 homolog): (RNAi) WBPaper00036019
- F55F10.1 (Midasin;VWFA domain-containing protein): (RNAi) WBPaper00036019
- fbn-1 (EGF-like domain-containing protein): (RNAi) WBPaper00026635
- hal-3 (uncharacterized protein): (allele) WBPaper00057092
- hcp-6 (Condensin-2 complex subunit hcp-6): (RNAi) WBPaper00036019
- helq-1 (Helicase POLQ-like): (RNAi) WBPaper00036019
- him-14 (MutS protein homolog him-14): (allele) WB:WBVar00088021
- him-3 (HORMA domain-containing protein): (RNAi) WBPaper00003675
- hmg-4 (FACT complex subunit SSRP1-A): (RNAi) WBPaper00036019
- hsp-60 (Chaperonin homolog Hsp-60, mitochondrial;Heat shock protein 60): (RNAi) WBPaper00036019
- icp-1 (Inner centromere protein ARK-binding domain-containing protein): (RNAi) WBPaper00036019
- ify-1 (Securin-like protein): (RNAi) WBPaper00036019
- klp-3 (Kinesin-like protein;Kinesin-like protein klp-3): (RNAi) WBPaper00002848
- larp-1 (La-related protein 1): (allele) WBPaper00031914
- mog-4 (putative pre-mRNA-splicing factor ATP-dependent RNA helicase mog-4): (RNAi) WBPaper00036019
- mom-2 (Protein mom-2): (RNAi) WBPaper00005116
- mrpl-10 (Large ribosomal subunit protein uL10m): (RNAi) WBPaper00036019
- nemp-1 (Nuclear envelope integral membrane protein): (allele) WBPaper00060284
- nhr-61 (Nuclear hormone receptor family member nhr-61;Nuclear receptor): (RNAi) WBPaper00036019
- npp-9 (Nuclear Pore complex Protein): (RNAi) WBPaper00036019
- plk-1 (Serine/threonine-protein kinase plk-1): (RNAi) WBPaper00036019
- pold-2 (putative DNA polymerase delta small subunit): (RNAi) WBPaper00036019
- prp-21 (uncharacterized protein): (RNAi) WBPaper00036019
- ptc-1 (Protein patched homolog 1;SSD domain-containing protein): (RNAi) WBPaper00004265
- R02F2.7 (Myb-binding protein 1A-like protein): (RNAi) WBPaper00036019
- R13H8.3 (ncRNA): (allele) WBPaper00002914
- R13H8.4 (ncRNA): (allele) WBPaper00002914
- R13H8.5 (ncRNA): (allele) WBPaper00002914
- R13H8.6: (allele) WBPaper00002914
- rad-8 (Reticulon-4-interacting protein 1, mitochondrial): (allele) WB:WBVar00089079
- rbmx-2 (RRM domain-containing protein): (RNAi) WBPaper00036019
- ril-1 (RNAi-Induced Longevity): (RNAi) WBPaper00026635
- rpac-19 (putative DNA-directed RNA polymerases I and III subunit RPAC2): (RNAi) WBPaper00036019
- rpl-19 (Large ribosomal subunit protein eL19): (RNAi) WBPaper00026635
- rpl-22 (Large ribosomal subunit protein eL22): (RNAi) WBPaper00026635
- rps-8 (Small ribosomal subunit protein eS8): (RNAi) WBPaper00036019
- rpt-5 (26S protease regulatory subunit 6A): (RNAi) WBPaper00026635
- ruvb-2 (RuvB-like 2): (RNAi) WBPaper00036019
- skn-1 (BZIP domain-containing protein;Protein skinhead-1): (RNAi) WBPaper00040285
- sna-2 (Small Nuclear RNA (snRNA) Associated protein): (RNAi) WBPaper00036019
- snap-1 (Alpha-soluble NSF attachment protein;C2H2-type domain-containing protein): (RNAi) WBPaper00036019
- sor-1 (Sop-2-related protein 1): (RNAi) WBPaper00036019
- stam-1 (Signal transducing adapter molecule 1): (allele) WBPaper00030801
- stn-1 (Syntrophin-1): (RNAi) WBPaper00036019
- T23D8.3 (Protein LTV1 homolog): (RNAi) WBPaper00036019
- tag-335 (Mannose-1-phosphate guanylyltransferase catalytic subunit beta): (RNAi) WBPaper00036019
- tba-1 (Tubulin alpha chain): (RNAi) WBPaper00026635
- tbb-2 (Tubulin beta-2 chain): (RNAi) WBPaper00026635; (RNAi) WBPaper00036019
- tbg-1 (Tubulin gamma chain): (RNAi) WBPaper00036019
- tin-9.2 (Mitochondrial import inner membrane translocase subunit Tim10B): (RNAi) WBPaper00036019
- tpxl-1 (TPX2 domain-containing protein): (RNAi) WBPaper00036019
- ubc-7 (putative ubiquitin-conjugating enzyme E2 7): (RNAi) WBPaper00036019
- ubq-1 (Ubiquitin-related): (RNAi) WBPaper00026635
- unc-51 (Serine/threonine-protein kinase unc-51): (allele) WBPaper00038332
- unc-62 (Homeobox protein unc-62): (allele) WBPaper00037125
- utp-14 (Small-subunit processome): (RNAi) WBPaper00036019
- vab-10 (Calponin-homology (CH) domain-containing protein;GAR domain-containing protein;Microtubule-actin cross-linking factor 1;Nesprin-1;Spectrin beta chain): (RNAi) WBPaper00036019
- wdr-46 (WD repeat-containing protein 46): (RNAi) WBPaper00036019
- Y45F10D.7 (Small-subunit processome Utp21 domain-containing protein): (RNAi) WBPaper00036019
- Y54E10A.10 (Ribosome production factor 2 homolog): (RNAi) WBPaper00036019
- Y71G12B.30 (Serine/threonine-protein phosphatase): (RNAi) WBPaper00026635
- ZC434.4 (Ribosomal RNA-processing protein 7 homolog): (RNAi) WBPaper00036019

Identifier: WBPhenotype:0000274
Parent terms: is a egg laying variant; is a hermaphrodite fertility variant
